Organism: Rattus norvegicus
Source: Gene Ontology annotations
Aspect: biological process
Evidence codes: ISO sequence orthology

Genes annotated directly (3):
- Tmem250 (transmembrane protein 250): involved in, ISO
- Stom (stomatin): involved in, ISO
- Rab7a (RAB7A, member RAS oncogene family): involved in, ISO

Further genes annotated to more specific terms (54):
Smpd1 Pkn2 Kpna2 Ddb1 Tarbp2 Lgals5 Bsg Hacd3 Fmr1 Lgals1 Ppie Nr5a2 Axl Kpna2l1 Pfn1 Tyro3 Vapb Cnot7 Fkbp6 Ppid Top2b Tmem39a Clec4g Stau1 Rad23a
Ppial4d Mdfic Pde12 Tbc1d20 Top2a Srpk1 Pabpc1 Vps4a Adarb1 Map3k1 Ppia Atg5 Larp1 Atg12 Rsf1 Gbp7 Vps37b Tsg101 Anxa2 P4hb Cd209d Ppih Adar Tmprss4 Dhx9
Kpna6 Notch1 Ddx3x Srpk2

GO term: positive regulation of viral process
Any process that activates or increases the frequency, rate or extent of a multi-organism process in which a virus is a participant.
Identifier: GO:0048524
Parent terms: is a positive regulation of biological process; is a regulation of viral process
Regulates: positively regulates viral process
Child terms with annotated genes: positive regulation of viral genome replication (28); positive regulation by virus of viral protein levels in host cell (4); positive regulation of viral transcription (5); positive regulation of viral life cycle (18); positive regulation of viral translation (2)
